Organism: Mus musculus
Source: miEAA, miRWalk GO mature

microRNAs (4):
- mmu-miR-124-3p
- mmu-let-7b-5p
- mmu-miR-34b-5p
- mmu-miR-758-3p

microRNA set: GO0031133 regulation of axon diameter
